Gene list: Familial hypothyroidism
Species: Homo sapiens
Database: Enrichr library Rare Diseases GeneRIF Gene Lists
Set type: genes associated with a disease
Resource: https://www.ncbi.nlm.nih.gov/gene/about-generif

Genes (60):
- AIRE (autoimmune regulator)
- ALMS1 (ALMS1 centrosome and basal body associated protein)
- ATP4A (ATPase H+/K+ transporting subunit alpha)
- ATP8B1 (ATPase phospholipid transporting 8B1)
- BRAF (B-Raf proto-oncogene, serine/threonine kinase)
- CDCA8 (cell division cycle associated 8)
- DUOX2 (dual oxidase 2)
- DUOXA2 (dual oxidase maturation factor 2)
- EIF2AK3 (eukaryotic translation initiation factor 2 alpha kinase 3)
- EP300 (EP300 lysine acetyltransferase)
- FAS (Fas cell surface death receptor)
- FMR1 (fragile X messenger ribonucleoprotein 1)
- FOXE1 (forkhead box E1)
- GATA2 (GATA binding protein 2)
- GLIS3 (GLIS family zinc finger 3)
- GNAS (GNAS complex locus)
- HLA-DPB1 (major histocompatibility complex, class II, DP beta 1)
- HNF1A (HNF1 homeobox A)
- IGSF1 (immunoglobulin superfamily member 1)
- IL1A (interleukin 1 alpha)
- IL1B (interleukin 1 beta)
- IL1RN (interleukin 1 receptor antagonist)
- IL33 (interleukin 33)
- IYD (iodotyrosine deiodinase)
- LAMA5 (laminin subunit alpha 5)
- LDLR (low density lipoprotein receptor)
- LMNA (lamin A/C)
- LRPAP1 (LDL receptor related protein associated protein 1)
- MC2R (melanocortin 2 receptor)
- MC4R (melanocortin 4 receptor)
- MED12 (mediator complex subunit 12)
- MEFV (MEFV innate immunity regulator, pyrin)
- NKX2-1 (NK2 homeobox 1)
- NNT (nicotinamide nucleotide transhydrogenase)
- OTX2 (orthodenticle homeobox 2)
- PAX8 (paired box 8)
- PAX9 (paired box 9)
- PLN (phospholamban)
- POLG (DNA polymerase gamma, catalytic subunit)
- POU1F1 (POU class 1 homeobox 1)
- PTH1R (parathyroid hormone 1 receptor)
- PTPN22 (protein tyrosine phosphatase non-receptor type 22)
- RBM28 (RNA binding motif protein 28)
- SALL1 (spalt like transcription factor 1)
- SLC12A3 (solute carrier family 12 member 3)
- SLC26A4 (solute carrier family 26 member 4)
- SLC5A5 (solute carrier family 5 member 5)
- SOCS4 (suppressor of cytokine signaling 4)
- STAMBP (STAM binding protein)
- TCAP (titin-cap)
- TG (thyroglobulin)
- THRA (thyroid hormone receptor alpha)
- THRB (thyroid hormone receptor beta)
- TNFRSF1A (TNF receptor superfamily member 1A)
- TNFRSF1B (TNF receptor superfamily member 1B)
- TNNT2 (troponin T2, cardiac type)
- TPO (thyroid peroxidase)
- TRHR (thyrotropin releasing hormone receptor)
- TSHB (thyroid stimulating hormone subunit beta)
- TSHR (thyroid stimulating hormone receptor)
